Organism: Macaca mulatta
Source: Gene Ontology annotations
Aspect: biological process
Evidence codes: IEA electronic annotation

Genes annotated directly (2):
- SLC11A2 (solute carrier family 11 member 2): involved in, IEA
- SLC41A2 (solute carrier family 41 member 2): involved in, IEA

GO term: cobalt ion transport
The directed movement of cobalt (Co2+) ions into, out of or within a cell, or between cells, by means of some agent such as a transporter or pore.
Identifier: GO:0006824
Synonyms: cobalt transport
Parent terms: is a transition metal ion transport; is a monoatomic cation transmembrane transport
